Set: ZNF660 human tf ARCHS4 coexpression
Species: Homo sapiens
Database: Enrichr library ARCHS4 TFs Coexp
Set type: genes whose expression correlates most with the named gene across public RNA-seq samples
Resource: http://amp.pharm.mssm.edu/archs4

Genes (299):
RNFT2, CRYBB2P1, PCDHA9, LHFPL5, EIF4E, PCBD2, ADGRD2, CCDC38, UGGT2, OPRM1, RP11-484L7.2, RAB21, CATIP, SLC9A4, ADAMTS4, LINC02210, SCRG1, DYNAP, STAG3L2, EFCAB3, ZNF195, ZNF556, FBXO48, NMNAT1, AGO3,
TMEM68, PEX11A, ATAD5, PCDHB1, SRGAP3, GRM6, RSKR, ARHGAP28, AP005901.1, FOXL2NB, MRPL42, IZUMO2, LCTL, ORC4, PPP2R5E, ZC3H11D, AP006285.2, ZNF677, TMEM116, C1orf167, ZNF99, WNK3, ST13P10, PPP5D1P, ZNF716,
GPR152, MGAT4C, KCNV1, TAF1L, ODF2L, GTF2IP7, SLC25A45, PCDHA4, LRRC74B, AL049794.1, DERL2, CCDC122, RBMS2, PGBD4, GEMIN6, MYL10, ZNF320, CYSLTR1, AL513412.1, LYPD5, EPYC, ZNF506, RP5-1000K24.2, OR7D2, SPRYD4,
FBXO43, FLVCR1, SLC14A2, ZNF397, AC110926.4, ZNF829, ZNF8, CFAP92, LLNLF-187D8.1, RP11-345J4.5, AC004980.9, ZNF713, ATP1A4, C2orf81, CA5A, GYG2P1, ZBTB8A, RP11-286N22.8, AP006285.1, C4orf36, NPAP1, RP11-124L9.1, CSTPP1, HCAR1, ZNF814,
ACOXL, ASB3, TRMT10B, ZNF266, MCF2L2, ZNF286A, ZNF440, CHRNB4, HMGB1P39, CATSPERG, THUMPD1, C2orf68, AC156455.2, EFCAB6, TMC2, TMEM170A, GALR1, ZNF665, PCDHB11, GSTO2, TPTE2P2, RP11-74M13.4, ZNF714, EFCAB5, RFPL3S,
TMEM192, ADAMTSL3, NPFFR2, ATRX, CHD7, CXADR, ZNF609, GTF2IRD2, DCDC1, FAM228B, ZDHHC15, FAM221A, P2RX5-TAX1BP3, HTN1, NPAP1P2, CEP135, ZNF382, ADAM28, ZNF891, FBXW10, COPB1, AP000347.2, RP1-76C18.1, TRAPPC2, FER1L5,
TMEM213, AC008565.1, CHRNA7, ASTN2, LINC03042, DAAM1, SH2D6, OLA1P3, ZNF347, KIF6, TTLL3, RP11-386I23.1, PKD1L2, ADGRG2, CFAP69, ZNF570, EFCAB12, COA1, TRIM73, HAP1, PCDHA10, PAAF1, ZNF562, MCCC1, EFCAB11,
ZNF850, KCNG4, AC016712.1, SHISA9, CTD-2554C21.2, TVP23C, DZANK1, MORF4L1, ZNF268, HSH2D, ZFP14, ZNF674, RP11-515E23.1, THOC1, PRSS40A, HYKK, ZNF766, ABCA9, SOX11, GALC, AP4S1, CNR2, TLCD2, ZBTB8B, MISO1,
DPYSL2, DCLRE1C, ASB18, RP11-507K13.6, LINC02898, ZNF667, PDCD6IPP2, DNMT3A, INTU, RP11-1016B18.1, CFAP97D1, ZNF788P, RP11-217O12.1, MAS1, ZNF793, ZNF426, ZNF483, CEACAM22P, SPC25, XPNPEP3, RP11-704M14.2, GPR82, RP11-307A17.2, ZNF22, KIR3DX1,
RNF125, ACBD7, CFAP221, ZNF333, ZNF684, SKIDA1, SRSF3, KANSL1L, DISP2, DRC8, RIMKLB, ZNF969P, RAB44, RP11-570L14.1, ZNF286B, RP11-111M22.2, RANBP17, ZNF566, CTD-2521M24.4, LRRC49, CYP46A1, PDE12, CDRT4, MOGAT3, RP11-586D19.1,
MORN3, PTBP2, RP11-153M7.3, ZNF90, NANOG, GPR137C, CBX5, RP4-635E18.9, RP11-551L14.4, PDE4C, FBXL20, SMIM11B, LRIG2, AL365202.1, DDX25, GUSBP2, ZNF273, SPATA6L, NUGGC, PCDHB13, C9orf43, AC022182.2, CNKSR3, IPO5P1, PTGES3L,
C2orf92, RP11-566K19.12, F2RL3, RP11-749H20.3, SPATA17, YWHAQP5, IL22, CEP76, ZNF675, MTND4P30, CABP4, SLC26A8, ZNF835, CTC-281F24.3, MMS22L, RP11-646I6.3, ASPA, GLMN, ZNF738, NPFFR1, SLC30A2, TSLIG3C, ACTG1P9, ZNF626
